GTF2IP1 (Homo sapiens): relations recorded in curated interaction databases

GTF2IP1 interacts with HNRNPL (BioGRID) [PMID 28611215].